Organism: Rattus norvegicus
Source: Reactome, Enrichment Map gene sets
Note: members projected from human orthologs

Genes (50):
- Adrm1 (ADRM1 26S proteasome ubiquitin receptor)
- Banp (Btg3 associated nuclear protein)
- Cbll1 (Cbl proto-oncogene like 1)
- Cdh1 (cadherin 1)
- Ctnnb1 (catenin beta 1)
- Ctnnd1 (catenin delta 1)
- Cts7l2 (cathepsin 7 like 2)
- Ctsb (cathepsin B)
- Ctss (cathepsin S)
- Dnm2 (dynamin 2)
- Eps15 (epidermal growth factor receptor pathway substrate 15)
- Jup (junction plakoglobin)
- Mdm2 (MDM2 proto-oncogene)
- Mtbp (MDM2 binding protein)
- Psma1 (proteasome 20S subunit alpha 1)
- Psma2 (proteasome 20S subunit alpha 2)
- Psma3 (proteasome 20S subunit alpha 3)
- Psma4 (proteasome 20S subunit alpha 4)
- Psma5 (proteasome 20S subunit alpha 5)
- Psma6 (proteasome 20S subunit alpha 6)
- Psma7 (proteasome 20S subunit alpha 7)
- Psmb1 (proteasome 20S subunit beta 1)
- Psmb2 (proteasome 20S subunit beta 2)
- Psmb3 (proteasome 20S subunit beta 3)
- Psmb4 (proteasome 20S subunit beta 4)
- Psmb5 (proteasome 20S subunit beta 5)
- Psmb6 (proteasome 20S subunit beta 6)
- Psmb6l1 (proteasome 20S subunit beta 6 like 1)
- Psmb7 (proteasome 20S subunit beta 7)
- Psmc1 (proteasome 26S subunit, ATPase 1)
- Psmc2 (proteasome 26S subunit, ATPase 2)
- Psmc3 (proteasome 26S subunit, ATPase 3)
- Psmc4 (proteasome 26S subunit, ATPase 4)
- Psmc5 (proteasome 26S subunit, ATPase 5)
- Psmc6 (proteasome 26S subunit, ATPase 6)
- Psmd1 (proteasome 26S subunit, non-ATPase 1)
- Psmd11 (proteasome 26S subunit, non-ATPase 11)
- Psmd12 (proteasome 26S subunit, non-ATPase 12)
- Psmd13 (proteasome 26S subunit, non-ATPase 13)
- Psmd14 (proteasome 26S subunit, non-ATPase 14)
- Psmd2 (proteasome 26S subunit ubiquitin receptor, non-ATPase 2)
- Psmd3 (proteasome 26S subunit, non-ATPase 3)
- Psmd6 (proteasome 26S subunit, non-ATPase 6)
- Psmd7 (proteasome 26S subunit, non-ATPase 7)
- Psmd8 (proteasome 26S subunit, non-ATPase 8)
- Rps27a (ribosomal protein S27a)
- Ubb (ubiquitin B)
- Ubbl1 (ubiquitin B like 1)
- Ubc (ubiquitin C)
- Vcl (vinculin)

Pathway: Regulation of CDH1 Function
Identifier: 10187141
